Organism: Rattus norvegicus
Source: Rat Genome Database disease ontology annotations
Evidence codes: IMP mutant phenotype; ISO sequence orthology; ISS sequence or structural similarity

Genes annotated directly (37):
- Anapc2 (anaphase promoting complex subunit 2): ISO PMID:28968996
- Cd40lg (CD40 ligand): ISO PMID:22537155
- Cd86 (CD86 molecule): ISO PMID:21234821
- Crebbp (CREB binding lysine acetyltransferase): ISO from ClinVar PMID:25741868
- Csf2 (colony stimulating factor 2): ISO from CTD PMID:12221670
- Csf3 (colony stimulating factor 3): ISO from CTD PMID:10544668
- Ddx41 (DEAD-box helicase 41): ISO from ClinVar
- Dkc1 (dyskerin pseudouridine synthase 1): ISO PMID:26360549
- Ephx1 (epoxide hydrolase 1): disease progression, ISO PMID:26999617 | susceptibility, ISO PMID:21228718
- F10 (coagulation factor X): ISO from ClinVar PMID:12028042
- Fas (Fas cell surface death receptor): ISO PMID:11876982; ISO PMID:7577642
- Faslg (Fas ligand): ISO PMID:16212902
- Flt3lg (Fms related receptor tyrosine kinase 3 ligand): ISO PMID:7492765
- Gata2 (GATA binding protein 2): ISO PMID:11328281
- Gfi1b (growth factor independent 1B transcriptional repressor): ISO PMID:17156408
- Gstm1 (glutathione S-transferase mu 1): susceptibility, ISO PMID:16079101
- Gstt1 (glutathione S-transferase theta 1): susceptibility, ISO PMID:14681495
- Hbb-b1 (hemoglobin, beta adult major chain): ISO from ClinVar PMID:15181845
- Ifng (interferon gamma): ISO from CTD; ISO from OMIM; ISO from ClinVar PMID:25741868; 1 more | susceptibility, ISO PMID:15327519; ISO PMID:18426658 | treatment, ISO PMID:20953611
- Kit (KIT proto-oncogene receptor tyrosine kinase): severity, IMP PMID:7694680
- Kit<Ws>: severity, IMP PMID:7694680
- Nbn (nibrin): ISO from CTD; ISO from OMIM; ISO from ClinVar PMID:12353271
- Pola1 (DNA polymerase alpha 1, catalytic subunit): ISO from ClinVar PMID:25741868
- Prf1 (perforin 1): ISO from CTD; ISO from OMIM; ISO from ClinVar PMID:10583959; 1 more
- Rasa3 (RAS p21 protein activator 3): ISS from MouseDO
- RT1-Ba (RT1 class II, locus Ba): ISO PMID:12070003 | treatment, ISO PMID:7994040
- RT1-Bb (RT1 class II, locus Bb): ISO PMID:12070003 | severity, ISO PMID:24979673 | treatment, ISO PMID:7994040
- Rttn (rotatin): ISO from ClinVar PMID:22939636
- Sbds (Sbds, ribosome maturation factor): ISO from CTD; ISO from ClinVar PMID:12496757 | susceptibility, ISO from OMIM
- Setd5 (SET domain containing 5): ISO from ClinVar PMID:24680889
- Syp (synaptophysin): ISO from ClinVar PMID:25741868
- Tert (telomerase reverse transcriptase): ISO from CTD PMID:15814878; ISO from ClinVar PMID:15814878; ISO PMID:23336163
- Tgfb1 (transforming growth factor, beta 1): severity, ISO PMID:24028718 | susceptibility, ISO PMID:24362456
- Thpol1 (thrombopoietin like 1): ISO PMID:24085763
- Tinf2 (TERF1 interacting nuclear factor 2): ISO from ClinVar PMID:20301779
- Tnf (tumor necrosis factor): ISO PMID:12941546
- Wdr81 (WD repeat domain 81): ISO from ClinVar PMID:16371500

Shown not to apply (2):
- Gstt1 : no association, ISO PMID:16227674
- Thpol1 : no association, ISO PMID:22686250

Further genes annotated to more specific terms (102):
- Abcb7 (ATP binding cassette subfamily B member 7)
- Alad (aminolevulinate dehydratase)
- Alas2 (5'-aminolevulinate synthase 2)
- Aopep (aminopeptidase O)
- Arsa (arylsulfatase A)
- Brca1 (BRCA1, DNA repair associated)
- Brca2 (BRCA2, DNA repair associated)
- Brip1 (BRCA1 interacting DNA helicase 1)
- Cad (carbamoyl-phosphate synthetase 2, aspartate transcarbamylase, and dihydroorotase)
- Calr (calreticulin)
- Cyp2a1 (cytochrome P450, family 2, subfamily a, polypeptide 1)
- Dclre1b (DNA cross-link repair 1B)
- Dipk1a (divergent protein kinase domain 1A)
- Dyrk1b (dual specificity tyrosine phosphorylation regulated kinase 1B)
- Epo (erythropoietin)
- Ercc4 (ERCC excision repair 4, endonuclease catalytic subunit)
- Faap100 (FA core complex associated protein 100)
- Fanca (FA complementation group A)
- Fancb (FA complementation group B)
- Fancc (FA complementation group C)
- Fancd2 (FA complementation group D2)
- Fancd2os (FANCD2 opposite strand)
- Fance (FA complementation group E)
- Fancf (FA complementation group F)
- Fancg (FA complementation group G)
- Fanci (FA complementation group I)
- Fancl (FA complementation group L)
- Fancm (FA complementation group M)
- Flvcr1 (FLVCR choline and heme transporter 1)
- Gata1 (GATA binding protein 1)
- Gdf15 (growth differentiation factor 15)
- Gh1 (growth hormone 1)
- Glrx5 (glutaredoxin 5)
- Hamp (hepcidin antimicrobial peptide)
- Heatr3 (HEAT repeat containing 3)
- Hira (histone cell cycle regulator)
- Hscb (HscB mitochondrial iron-sulfur cluster co-chaperone)
- Hspa9 (heat shock protein family A (Hsp70) member 9)
- Ikzf1 (IKAROS family zinc finger 1)
- Il10 (interleukin 10)
- Klf1 (KLF transcription factor 1)
- Lars2 (leucyl-tRNA synthetase 2, mitochondrial)
- Mad2l2 (mitotic arrest deficient 2 like 2)
- Mia (MIA SH3 domain containing)
- mt-Atp6 (ATP synthase 6, mitochondrial)
- mt-Co1 (cytochrome c oxidase I, mitochondrial)
- Mx1 (MX dynamin like GTPase 1)
- Palb2 (partner and localizer of BRCA2)
- Pcnt (pericentrin)
- Pex5 (peroxisomal biogenesis factor 5)
- Phldb1 (pleckstrin homology-like domain, family B, member 1)
- Plekhg2 (pleckstrin homology and RhoGEF domain containing G2)
- Polg (DNA polymerase gamma, catalytic subunit)
- Pus1 (pseudouridine synthase 1)
- Rabac1 (Rab acceptor 1)
- Rad51 (RAD51 recombinase)
- Rad51c (RAD51 paralog C)
- Rfwd3 (ring finger and WD repeat domain 3)
- Rpl11 (ribosomal protein L11)
- Rpl15 (ribosomal protein L15)
- Rpl18 (ribosomal protein L18)
- Rpl19 (ribosomal protein L19)
- Rpl26 (ribosomal protein L26)
- Rpl27 (ribosomal protein L27)
- Rpl31 (ribosomal protein L31)
- Rpl35 (ribosomal protein L35)
- Rpl35a (ribosomal protein L35A)
- Rpl4 (ribosomal protein L4)
- Rpl5 (ribosomal protein L5)
- Rpl9 (ribosomal protein L9)
- Rps10 (ribosomal protein S10)
- Rps15a (ribosomal protein S15a)
- Rps17 (ribosomal protein S17)
- Rps19 (ribosomal protein S19)
- Rps20 (ribosomal protein S20)
- Rps24 (ribosomal protein S24)
- Rps26 (ribosomal protein S26)
- Rps27 (ribosomal protein S27)
- Rps28 (ribosomal protein S28)
- Rps29 (ribosomal protein S29)
- Rps7 (ribosomal protein S7)
- Rpsa (ribosomal protein SA)
- RT1-Db1 (RT1 class II, locus Db1)
- Slc11a2 (solute carrier family 11 member 2)
- Slc19a2 (solute carrier family 19 member 2)
- Slc25a38 (solute carrier family 25, member 38)
- Slx4 (SLX4 structure-specific endonuclease subunit)
- Sod2 (superoxide dismutase 2)
- Spata2L (spermatogenesis associated 2-like)
- Srp72 (signal recognition particle 72)
- Tfrc (transferrin receptor)
- Trnt1 (tRNA nucleotidyl transferase 1)
- Tsr2 (TSR2, ribosome maturation factor)
- Ube2t (ubiquitin-conjugating enzyme E2T)
- Umps (uridine monophosphate synthetase)
- Usp1 (ubiquitin specific peptidase 1)
- Vrk2 (VRK serine/threonine kinase 2)
- Xrcc2 (X-ray repair cross complementing 2)
- Yars2 (tyrosyl-tRNA synthetase 2)
- Zfp276 (zinc finger protein (C2H2 type) 276)
- Zfp469 (zinc finger protein 469)
- Znf780b (zinc finger protein 780B)

Disease: aplastic anemia
A normocytic anemia that is characterized by a deficiency of red blood cells, white blood cells and platelets produced by bone marrow.
Identifier: DOID:12449
Synonyms: aplastic anemias; hypoplastic anemia; hypoplastic anemias
Parent terms: is a normocytic anemia; is a Bone Marrow Failure Disorders
Child terms with annotated genes: congenital hypoplastic anemia (88); sideroblastic anemia (20); Bone Marrow Failure Syndrome 1 (1)
